Organism: Homo sapiens
Source: Gene Ontology annotations
Aspect: biological process
Evidence codes: IBA biological aspect of ancestor; IC inferred by curator; IDA direct assay; IEA electronic annotation; IGI genetic interaction; IMP mutant phenotype; ISS sequence or structural similarity; NAS non-traceable author statement; TAS traceable author statement

Genes annotated directly (13):
- TP53 (tumor protein p53): involved in, IEA
- RAF1 (Raf-1 proto-oncogene, serine/threonine kinase): involved in, TAS
- IFNG (interferon gamma): involved in, NAS PMID:14525967; NAS PMID:15864272; IDA PMID:16914093; IGI with APP, MAPT, PSEN1 (occurs in hippocampal formation; part of microglial cell activation) PMID:19808651; 4 more
- IFNGR2 (interferon gamma receptor 2): involved in, NAS PMID:15864272
- STAT1 (signal transducer and activator of transcription 1): involved in, IDA PMID:21268089; IMP PMID:26479788; ISS; IEA
- IFNGR1 (interferon gamma receptor 1): involved in, NAS PMID:15864272; IDA PMID:28883123; IEA
- JAK2 (Janus kinase 2): involved in, TAS; IEA
- CIITA (class II major histocompatibility complex transactivator): involved in, IDA PMID:19041327
- IRF1 (interferon regulatory factor 1): involved in, ISS; IEA
- SP100 (SP100 nuclear body protein): involved in, IC PMID:8810287
- TYK2 (tyrosine kinase 2): involved in, IDA PMID:8232552
- HCK (HCK proto-oncogene, Src family tyrosine kinase): involved in, TAS PMID:18538446
- JAK1 (Janus kinase 1): involved in, IDA PMID:8232552; TAS

Complexes and other annotated entities (2):
- Interferon gamma complex: involved in, NAS PMID:14525967
- Interferon gamma receptor-ligand complex: involved in, NAS PMID:15864272

GO term: type II interferon-mediated signaling pathway
The series of molecular signals initiated by interferon-gamma binding to its receptor on the surface of a target cell, and ending with the regulation of a downstream cellular process, e.g. transcription. Interferon gamma is the only member of the type II interferon found so far.
Identifier: GO:0060333
Synonyms: gamma-interferon-mediated signaling pathway; immune interferon signaling pathway; interferon-gamma-mediated signaling pathway; interferon-gamma-mediated signalling pathway; type II IFN-mediated signaling pathway
Parent terms: is a interferon-mediated signaling pathway; part of cellular response to type II interferon
